Relations of Homo sapiens ZFYVE1 in curated interaction databases, through Pathway Commons

ZFYVE1 interacts with ACAA2 (BioGRID) [PMID 33499712]; AIFM1 (BioGRID) [PMID 33499712]; ALDH7A1 (BioGRID) [PMID 33499712]; APP (BioGRID) [PMID 21832049]; ATG2B (BioGRID) [PMID 33499712]; ATP6V1G1 (BioGRID) [PMID 33499712]; BCL2L1 (IntAct/BioGRID) [PMID 21900206]; BST2 (BioGRID) [PMID 33499712]; CHD6 (BioGRID) [PMID 33499712]; CLPB (BioGRID) [PMID 33499712]; CUL3 (BioGRID) [PMID 35563538]; CUL4A (BioGRID) [PMID 32235678]; CYC1 (BioGRID) [PMID 33499712]; DNAJC3 (BioGRID) [PMID 33499712]; EDC4 (BioGRID) [PMID 33499712]; EDEM1 (BioGRID) [PMID 32423001]; ERAL1 (BioGRID) [PMID 33499712]; GABARAP (IntAct) [PMID 28712572]; GLRX5 (BioGRID) [PMID 33499712]; H1-1 (IntAct/BioGRID) [PMID 30021884]; HCCS (BioGRID) [PMID 33499712]; HDAC1 (IntAct/BioGRID) [PMID 30021884]; IDH3G (BioGRID) [PMID 33499712]; JMY (BioGRID) [PMID 33499712]; KCTD6 (IntAct/BioGRID) [PMID 28514442, 33961781].
ZFYVE1 interacts with LIMD1 (IntAct/BioGRID) [PMID 28514442, 33961781]; LONRF2 (IntAct/BioGRID) [PMID 28514442, 33961781]; MAGOHB (IntAct/BioGRID) [PMID 32296183]; MIB1 (IntAct) [PMID 28712572]; MID1 (IntAct/BioGRID) [PMID 28514442, 33961781]; MRI1 (BioGRID) [PMID 35831314]; MRPL28 (BioGRID) [PMID 33499712]; MRPL35 (BioGRID) [PMID 33499712]; MRPL49 (BioGRID) [PMID 33499712]; MRPS2 (BioGRID) [PMID 33499712]; NDUFV1 (BioGRID) [PMID 33499712]; OCIAD2 (BioGRID) [PMID 33499712]; OPTN (BioGRID) [PMID 31723608]; PCM1 (IntAct) [PMID 28712572]; POLRMT (BioGRID) [PMID 33499712]; PPP1CA (IntAct/BioGRID) [PMID 19389623]; RDH13 (BioGRID) [PMID 33499712]; RPS27A (BioGRID) [PMID 33499712]; SMPX (BioGRID) [PMID 33499712]; SPC24 (BioGRID) [PMID 33499712]; STAU1 (BioGRID) [PMID 36232890]; SUCLA2 (BioGRID) [PMID 33499712]; SUCLG2 (BioGRID) [PMID 33499712]; TBC1D5 (IntAct) [PMID 24603492]; TRIM13 (BioGRID) [PMID 22178386].
ZFYVE1 interacts with TRIM67 (BioGRID) [PMID 36215168]; TRIP6 (BioGRID) [PMID 33961781]; UBB (BioGRID) [PMID 33499712]; ULK1 (IntAct) [PMID 28712572]; UQCRC1 (BioGRID) [PMID 33499712]; USP4 (BioGRID) [PMID 33499712]; VDAC1 (BioGRID) [PMID 33499712]; WDR45 (BioGRID) [PMID 33499712]; WHAMM (BioGRID) [PMID 33499712]; XPO1 (BioGRID) [PMID 26673895].